Gene set: elac2
Organism: Homo sapiens
Source: Harmonizome dataset GeneRIF Biological Term Annotations
Set type: biological term
Association: gene-biological term associations from literature-supported statements describing functions of genes
Measurement: association by literature curation
elaC ribonuclease Z 2. The protein encoded by this gene has a C-terminal domain with tRNA 3′ processing endoribonuclease activity, which catalyzes the removal of the 3' trailer from precursor tRNAs. The protein also interacts with activated Smad family member 2 (Smad2) and its nuclear partner forkhead box H1 (also known as FAST-1), and reduced expression can suppress transforming growth factor-beta induced growth arrest. Mutations in this gene result in an increased risk of prostate cancer. Multiple transcript variants encoding different isoforms have been found for this gene. [provided by RefSeq, Sep 2009] (NCBI Entrez Gene Database, 60528)

Genes (4):
- ELAC2 (elaC ribonuclease Z 2)
- MSR1 (macrophage scavenger receptor 1)
- PTCD1 (pentatricopeptide repeat domain 1)
- RNASEL (ribonuclease L)
